GO term: regulation of mitotic sister chromatid separation
Species: Rattus norvegicus
Database: Gene Ontology annotations
Description: Any process that modulates the frequency, rate or extent of mitotic sister chromatid separation. Mitotic sister chromatid separation is the process in which sister chromatids are physically detached from each other during mitosis.
Identifier: GO:0010965
Parent terms: is a regulation of chromosome separation
Regulates: regulates mitotic sister chromatid separation
Child terms with annotated genes: regulation of mitotic cell cycle spindle assembly checkpoint (19); positive regulation of mitotic sister chromatid separation (16); negative regulation of mitotic sister chromatid separation (26)
Aspect: biological process
Evidence codes: ISO sequence orthology; ISS sequence or structural similarity

Genes annotated directly (1):
- Tpr (translocated promoter region, nuclear basket protein): involved in, ISS; ISO

Further genes annotated to more specific terms (49):
Anapc11, Anapc15, Anapc5, Anapc7, Apc, Atm, Birc5, Bub1, Bub1b, Ccnb1, Cdc20, Cdk5rap2, Cenpe, Cul3, Dusp1, Dync1li1, Fbxo5, Gen1, Haspin, Ik, Khdc3, Klhl22, Knl1, Kntc1, Lcmt1,
Mad1l1, Mad2l1, Mad2l1bp, Ndc80, Npb, Nsmce2, Plk1, Prap1, Prpf4b, Rad21, Rb1, Ska1, Ska3, Spdl1, Tex14, Trip13, Ttk, Ube2c, Usp44, Xrcc3, Zfp207, Zw10, Zwilch, Zwint
